GO term: pore complex
Species: Rattus norvegicus
Database: Gene Ontology annotations
Description: A protein complex providing a discrete opening in a membrane that allows the passage of gases and/or liquids.
Identifier: GO:0046930
Synonyms: pore
Parent terms: is a membrane protein complex
Child terms with annotated genes: membrane attack complex (7); mitochondrial permeability transition pore complex (8); glomerular endothelium fenestra (1)
Aspect: cellular component
Evidence codes: IEA electronic annotation; ISO sequence orthology; ISS sequence or structural similarity

Genes annotated directly (3):
- Plekha7 (pleckstrin homology domain containing A7): part of, IEA; ISO
- Bax (BCL2 associated X, apoptosis regulator): part of, ISS; ISO
- Tspan33 (tetraspanin 33): part of, IEA; ISO

Genes annotated directly: part of, ISO (5):
Bcl2, Pdzd11, Afdn, Bak1, Adam10

Further genes annotated to more specific terms (15):
Cd34 Spg7 Slc25a5l1 Slc25a4 C7 C6 C8b Slc25a31 C9 C8a C5 Vdac1 Ppif C8g Slc25a5
